ZNF721 (zinc finger protein 721)
Homo sapiens, ChEA3 tissue library, lymphatic

Content: genes co-expressed with the factor in samples of this tissue

Co-expressed genes (300):
UGT8, RP11-386I23.1, ASB14, ZNF681, BBIP1, NSD3, RGS17P1, ZNF430, KDM7A, TLK1, RP11-30L15.4, ZNF92, AC074141.3, HSF5, RP5-1049G16.4, ZNF141, RP11-564A8.8, COA1, ZNF284, RUBCN, FAM193A, RP5-1000K24.2, ZCCHC7, ZNF506, STIM2,
CD84, LHX4, SHISAL2A, CHD2, PAIP1P1, CLDN20, LRRC18, ZMYM6, CEP135, KRR1P1, CCDC62, SLC13A4, CTD-2262B20.1, AMD1P4, TUT4, ARRDC5, KCTD18, PSMD10P1, TTC21A, ZNF543, ZNF175, DUSP28, SETX, ZNF180, ZNF85,
HAUS3, CEP120, GPBP1L1, CEP192, CCT6A2P, KRT8P46, OR52U1P, RP11-428G5.7, HNRNPA3P15, EP300, RP11-322D14.1, ZNF737, PLEKHF2, RP11-712B9.6, MGAT4EP, C12orf42, SLC60A1, RP11-597D13.7, ATP6V0A2, RBM23, NONOP2, SLC6A16, PLEKHD1, CARINH, ZNF562,
RPL7AP10, MTND4P23, ALG13, VRTN, MTND4P9, ESR2, HNRNPA1P49, SLC5A5, ATP5MGL, NUCLEOLINP1, RP11-266I3.1, SH2D6, KRT8P34, SLC14A2, RBBP8P1, AP1S3, HYKK, ZNF485, SIMC1, FAM181B, P2RX3, PANO1, USF3, ZIK1P1, RP11-383F6.1,
ZFC3H1, RP11-33O4.2, CEACAM22P, CH17-60O17.11, IGHVII-44-2D, RP11-849H4.2, CDK12, VILL, BRD10, POU5F1P6, RP11-308D16.2, CA6, SPEN, CTDSPL2, HEATR6, RESF1, NDE1, RPL32P3, TAF4B, RLIMP1, ZNF490, SLC18A1, SMTNL1, FTLP10, EIF4A2P2,
HMGN1P36, DEPDC5, BNIP3P27, YWHAQP5, BACH1, MAS1, RNF111, OFCC1, ZNF157, PAPOLG, PIWIL2, CREBBP, RP11-668G10.2, LRCH1, CYP2B7P, TUBB4BP2, AANAT, CLN8, RPL23AP35, PCNPP1, PNPLA5, PNLIPP1, CEP95, AKAP13, EFCAB5,
RP1-223H12.5, ZNF773, CCSER1, SETD2, RP13-130D24.1, RPL7P41, OGA, ZNF439, DMTF1, REL, RP11-573M3.3, AL590762.11, RP11-114G11.3, BTLA, MYCBP2, RP11-383J24.2, AL645728.1, PABPC1P1, FOXI3, CTC-512J12.7, LTV1P1, ZBTB21, RP11-829H16.5, KMT2E, CTC-471F3.5,
EBAG9P1, IGKV1D-16, AL132640.1, APOBEC3F, SNRPGP4, UPF3AP3, FAM221B, CTC-281F24.3, KLF3P1, TRAJ4, SRSF12, AKR1B10P2, AKR1B15, FARP2, BNIP3P28, FAM197Y6, IZUMO2, PRMT8, RP11-544M22.3, CTBP2P4, TBCK, SDHDP2, ENPP7P8, TRAJ17, AC006195.2,
RP4-673D20.5, PTH2R, RP11-307A17.2, ARFGEF2, TBX4, MIPEPP1, NDUFA8P1, RP11-109M19.4, RP5-1073F15.1, MDGA1, GPR21, AP000662.9, MYL12BP2, RP11-883G10.1, PCF11, RP11-417N10.5, AC016894.1, ZNF571, GALNT8, RP11-182I10.1, AL356289.1, RP11-491H9.4, MOBP, ZNF594, PXT1,
RP11-142L1.3, RBMY2FP, AC010522.1, GH1, MTNR1B, OR8S1, PRSS40A, RP11-368M16.3, TRAJ30, RPL26P35, CYCSP32, EFCAB13, CHRM5, RNF222, ZNF606, DYRK1A, AC062016.2, ATXN7, RP11-807E13.2, INTS6, ZBTB25, AC005752.10, RP11-792A8.3, TATDN3, IGKV3D-20,
CTB-10G5.1, AC013267.1, DDX6, NECAP1, EIF2S2P5, FAM197Y2, RP11-46H11.2, CHST10, RP1-272E8.1, ITSN2, IFNA5, AC073657.1, RPS20P15, ZNF780B, CNTRL, AMT, TRAJ10, CTC-493P15.2, IGKV1D-27, TENT4B, NDUFB5P1, FNBP4, CLIP1, ART1, RP11-212D19.5,
RP11-478C6.4, PPM1D, MKI67P1, CTBP2P6, MYSM1, RP3-453I5.2, GS1-124K5.10, OR7E128P, AC011742.3, CTC-308K20.4, RP11-274B21.1, TMED11P, RP11-378G13.2, PIAS1, TNRC6B, RP11-77H9.1, RPS4XP14, AC107081.1, RP11-300D11.3, RPS17P5, TRIM38, HNRNPA1P53, ZNF675, ZNF519P4, AF111168.1
